Organism: Homo sapiens
Source: DisGeNET, all sources
Class: Disease or Syndrome

Score 0.3 or more (35):
- AGTR2 (angiotensin II receptor type 2)
- AMELY (amelogenin Y-linked)
- ANG (angiogenin)
- C1QB (complement C1q B chain)
- CACNB3 (calcium voltage-gated channel auxiliary subunit beta 3)
- MS4A1 (membrane spanning 4-domains A1)
- CDH3 (cadherin 3)
- COL11A1 (collagen type XI alpha 1 chain)
- CYP17A1 (cytochrome P450 family 17 subfamily A member 1)
- CFD (complement factor D)
- GABRA1 (gamma-aminobutyric acid type A receptor subunit alpha1)
- GPR34 (G protein-coupled receptor 34)
- IHH (Indian hedgehog signaling molecule)
- MFAP2 (microfibril associated protein 2)
- NFKB1 (nuclear factor kappa B subunit 1)
- PRKN (parkin RBR E3 ubiquitin protein ligase)
- PEX14 (peroxisomal biogenesis factor 14)
- PTGER4 (prostaglandin E receptor 4)
- PTGS1 (prostaglandin-endoperoxide synthase 1)
- RPL5 (ribosomal protein L5)
- SFRP4 (secreted frizzled related protein 4)
- NR2F1 (nuclear receptor subfamily 2 group F member 1)
- TMOD1 (tropomodulin 1)
- MADCAM1 (mucosal vascular addressin cell adhesion molecule 1)
- NMT2 (N-myristoyltransferase 2)
- NXPH2 (neurexophilin 2)
- TMEM59L (transmembrane protein 59 like)
- TMBIM4 (transmembrane BAX inhibitor motif containing 4)
- MAGOHB (mago homolog B, exon junction complex subunit)
- IARS2 (isoleucyl-tRNA synthetase 2, mitochondrial)
- GKN1 (gastrokine 1)
- TIMD4 (T cell immunoglobulin and mucin domain containing 4)
- FGD2 (FYVE, RhoGEF and PH domain containing 2)
- ATP6V0D2 (ATPase H+ transporting V0 subunit d2)
- UOX (urate oxidase (pseudogene))

Score 0.1 to 0.3 (11):
CYP19A1 PTEN AKT1 F7 INSR LHB NTHL1 PIK3CA STK11 OFD1 EHMT1

Score below 0.1, mostly text-mined (28):
ESR1 STAR AHR AKT2 FOXL2 BRCA1 FLT1 MTOR FSHR GNAS IL6 ILK LTF MMP1 MMP2 MMP9 POMC PTGS2 RAF1 REN RNASE3 SHBG TH VEGFA ALKBH1
FKBP10 COASY CTU1

Disease: Ovarian Cysts
UMLS: C0029927
